Organism: Bos taurus
Source: Gene Ontology annotations
Aspect: biological process
Evidence codes: ISS sequence or structural similarity

Genes annotated directly (1):
- KIT (KIT proto-oncogene, receptor tyrosine kinase): involved in, ISS

GO term: mast cell differentiation
The process in which a relatively unspecialized myeloid precursor cell acquires the specialized features of a mast cell. A mast cell is a cell that is found in almost all tissues containing numerous basophilic granules and capable of releasing large amounts of histamine and heparin upon activation.
Identifier: GO:0060374
Parent terms: is a myeloid leukocyte differentiation
